Compound: PD194031
Species: Homo sapiens
Database: Probes & Drugs

Targets (6):
- HITB: cross-linking agent; covalent
- DSZD: cross-linking agent; covalent
- FABF: cross-linking agent; covalent
- DSZA: cross-linking agent; covalent
- MCAT (malonyl-CoA-acyl carrier protein transacylase): cross-linking agent; covalent
- VINK: cross-linking agent; covalent
